# conversion of seryl-tRNAsec to selenocys-tRNAsec

Organism: Rattus norvegicus
Source: Gene Ontology annotations
Aspect: biological process
Evidence codes: IEA electronic annotation; ISO sequence orthology

The modification process that results in the conversion of serine, carried by a specialized tRNA(ser) (which can read a UGA anticodon), to selenocysteine.

Genes annotated directly (1):
- Sepsecs (Sep (O-phosphoserine) tRNA:Sec (selenocysteine) tRNA synthase): involved in, IEA; ISO

Identifier: GO:0001717
Parent terms: is a charged-tRNA amino acid modification
